GO term: CD4 receptor binding
Species: Sus scrofa
Database: Gene Ontology annotations
Description: Binding to a CD4, a receptor found on the surface of T cells, monocytes and macrophages.
Identifier: GO:0042609
Parent terms: is a signaling receptor binding
Aspect: molecular function
Evidence codes: IBA biological aspect of ancestor; IEA electronic annotation

Genes annotated directly (1):
- CD22 (CD22 molecule): enables, IBA; IEA

Genes annotated directly: enables, IEA (4):
- CD74 (CD74 molecule)
- LCK (LCK proto-oncogene, Src family tyrosine kinase)
- PLSCR1 (phospholipid scramblase 1)
- PLSCR4 (phospholipid scramblase 4)
